Organism: Homo sapiens
Source: ChEA3 tissue library, innate immunity
Content: genes co-expressed with the factor in samples of this tissue

Co-expressed genes (300):
SIX1, HSP90AB1, ONECUT2, CDCA2, ASPM, KIF14, GINS1, ERLEC1P1, PBK, SHCBP1, HMMR, CYB5B, DLGAP5, SF3B3, TOP2A, TRDJ3, PRAC2, CEP55, NUF2, SIGLEC29P, KPNA2, KIF11, TMPO, TTK, TRDC,
NCAPG2, UTP20, NCAPG, KIF2C, DNA2, CENPF, AC005682.6, CCDC68, IFITM5, RP11-551L14.8, ATAD2, SIGLEC28P, GAS2, NUP205, STIL, NKD2, TRDJ4, MNX1, CIP2A, RAD21, RP11-38J22.2, TCL1B, DEPDC1, RP11-325P15.1, CSE1L,
SLFN13, AURKA, RPL12P10, TIMELESS, MTFR2, BUB1, HOXB4, LCT, TICRR, CDC25A, VIRMA, BAZ1B, PRC1, TRDJ2, NUSAP1, PRR11, RP11-599J14.2, KNL1, WNT10B, MCM4, NOL11, KIF15, KIF18A, NEK2, PLK4,
GLT1D1, ORC1, CENPE, ANLN, ERCC6L, PARPBP, HSPD1, MELK, RP11-22B23.2, NCAPD2, SNX18P7, SMC4, CXorf49, CXorf49B, TPX2, SGO2, PDLIM1, MBTPS1, SENP1, SMC2, RP11-402P6.13, MCM10, RP11-415I12.2, RP11-520B13.8, SLC10A5,
NUP160, TCL1A, TP63, CCT2, NUP133, MGAT3, LRRIQ4, ILF2, DDN, GMNN, RFWD3, ACRV1, TUBA1B, CH507-236L23.2, CH507-338C24.2, KIFC1, C12orf75, DUSP5P1, RUMY3, HNRNPC, USP10, CAND1, KIF20B, ARHGAP11A, ZNF705EP,
CENPN, CIT, HNRNPA1, PUS7, TUBB, UBE2C, RP11-326C3.4, GLRB, CCNB1, ESPL1, RAD54B, RP11-551L14.7, NUP153, RUMY4, POLQ, SPDL1, MKI67, CDCA8, KHSRPP1, BNIP3P11, MDC1, BRCA1, MFAP3L, INCENP, AL590763.16,
KARS1, DHX9, SPAG5, C5orf34, MCM8, DTL, BUB1B, RAD54L, ELOVL6, TIGD4, ECT2, CDC6, NLRP6, UBE2T, SKA3, RRM1, RORB, KCNMB2, NUP155, FAM111B, KCNS3, TBX20, KIF4A, AP1G1, LARP4,
BAIAP2L1, IFT56, USP1, HEATR1, SART3, RHPN2, FOXM1, RAN, RINT1, SRPK1, TBX1, CENPA, RP11-402P6.9, WDHD1, NAE1, POLR3B, IGLJ1, FAM220CP, UPF2, ZC3H18, RACGAP1, SRPK2, ADAMTS18, ANO4, KNTC1,
E2F7, DNAJC12, SERHL2, UTP4, PIP5K1A, DLX2, PAICS, GSX2, TERF2, LNP1, DEK, PLAAT2, TUBA8, ANP32E, CCT3, MYBPC2, RP11-381E24.1, CBX2, RP11-411B10.8, SHQ1, CDC27, XRCC6, BRIX1, SUPT16H, EXO1,
AC108463.2, PRKDC, RPL6, CSPP1, RP11-540B6.3, ARHGAP42, DLX1, CDH17, MCM7, MND1, DKK4, NPM1, SNX25P1, GTSE1, FANCI, ZNRF2P2, GMPS, GTSF1, VN1R42P, RP11-603J24.9, OXCT1, KPNB1, GOLGA8UP, PARP1, SNRNP48,
NOP56, TFDP1, NKAIN2, SLC25A17, BRIP1, HCAR1, ADNP, SPATA16, VARS1, PPAT, CDK1, PLK1, POLR2B, SHISA7, FTSJ3, SMG7, ZBED1P1, HAUS6, NVL, TFAM, MAD2L1, TCP1, HSP90B1, MTNAP1, MED1,
AMBN, BRI3BP, RP11-420C9.1, AC006130.4, MCM6, BAG2, MPHOSPH9, ESCO2, FEN1, GXYLT2, MYLK, PSMD12, CKAP2L, CHAF1A, SMARCD1, UHRF1, NOLC1, EPHB4, ZHX1, RP11-402P6.12, CCNT1, SSRP1, DDX19A, TARS1, XPO1

Transcription factor: SIX4 (SIX homeobox 4)
